# post-embryonic camera-type eye development

Organism: Homo sapiens
Source: Gene Ontology annotations
Aspect: biological process
Evidence codes: ISS sequence or structural similarity

The process occurring during the post-embryonic phase whose specific outcome is the progression of the camera-type eye over time, from its formation to the mature structure.

Genes annotated directly (1):
- VEGFA (vascular endothelial growth factor A): involved in, ISS

Identifier: GO:0031077
Synonyms: post-embryonic camera-style eye development
Parent terms: is a camera-type eye development; part of post-embryonic development
